GO term: spliceosomal complex assembly
Species: Xenopus tropicalis
Database: Gene Ontology annotations
Description: The aggregation, arrangement and bonding together of a spliceosomal complex, a ribonucleoprotein apparatus that catalyzes nuclear mRNA splicing via transesterification reactions.
Identifier: GO:0000245
Parent terms: is a protein-RNA complex assembly; part of mRNA splicing, via spliceosome
Child terms with annotated genes: mRNA splice site recognition (15)
Aspect: biological process
Evidence codes: IBA biological aspect of ancestor; IEA electronic annotation; ISS sequence or structural similarity

Genes annotated directly (6):
- gemin2 (gem nuclear organelle associated protein 2): acts upstream of or within, IEA
- gemin6 (gem nuclear organelle associated protein 6): acts upstream of or within, IEA
- rbm5 (RNA binding motif protein 5): acts upstream of or within, ISS
- sf3b1 (splicing factor 3b subunit 1): acts upstream of or within, IEA | involved in, IBA
- srpk3 (SRSF protein kinase 3): acts upstream of or within, IEA
- usp39 (ubiquitin specific peptidase 39): acts upstream of or within, IEA | involved in, IBA

Genes annotated directly: involved in, IBA (7):
srpk1, LOC100144966, srpk2, scaf11, XB5772073, sf3a2, u2af2

Further genes annotated to more specific terms (15):
celf4, isy1, luc7l2, prpf39.2, luc7l3, celf5, celf2, snrpc, sfswap, prpf39, khdc4, puf60, celf3, celf1, luc7l
